Organism: Rattus norvegicus
Source: Gene Ontology annotations
Aspect: biological process
Evidence codes: ISO sequence orthology

Genes annotated directly (1):
- Abcb1a (ATP binding cassette subfamily B member 1A): involved in, ISO

Further genes annotated to more specific terms (3):
Rbp4 Stra6 Stra6l

GO term: terpenoid transport
The directed movement of terpenoids into, out of or within a cell, or between cells, by means of some agent such as a transporter or pore. Terpenoids are a class of compounds characterized by an isoprenoid chemical structure and include derivatives with various functional groups.
Identifier: GO:0046865
Parent terms: is a isoprenoid transport
Child terms with annotated genes: retinol transport (3); vitamin A transport (2)
